Isolated Dandy-Walker malformation
Homo sapiens, Orphanet rare diseases and associated genes

A rare non-syndromic central nervous system malformation characterized by the association of three signs: hydrocephalus, partial or complete absence of the cerebellar vermis, and posterior fossa cyst contiguous with the fourth ventricle, presenting early in life with hydrocephalus, bulging occiput and posterior fossa signs such as cranial nerve palsies, nystagmus and ataxia.

Identifier: ORPHA:217
Parent terms: is a Isolated posterior fossa cystic malformation; is a Genetic isolated posterior fossa cystic malformation; is a Posterior fossa malformation

Associated genes (2):
- ZIC1 (Zic family zinc finger 1): role in the phenotype, PMID:15338008 PMID:15733262 PMID:21204220
- ZIC4 (Zic family zinc finger 4): role in the phenotype, PMID:15338008 PMID:15733262 PMID:21204220
